GO term: hydrolase activity, hydrolyzing N-glycosyl compounds
Species: Saccharomyces cerevisiae S288C
Database: Gene Ontology annotations
Description: Catalysis of the hydrolysis of any N-glycosyl bond.
Identifier: GO:0016799
Parent terms: is a hydrolase activity, acting on glycosyl bonds
Child terms with annotated genes: purine nucleosidase activity (2); DNA N-glycosylase activity (5); ribosylpyrimidine nucleosidase activity (1); nicotinamide riboside hydrolase activity (2); nicotinic acid riboside hydrolase activity (1); cytokinin riboside 5'-monophosphate phosphoribohydrolase activity (1); ADP-ribosylglutamate-[protein] hydrolase activity (1)
Aspect: molecular function
Evidence codes: IEA electronic annotation

Genes annotated directly (2):
- URH1 (trifunctional uridine nucleosidase/nicotinamide riboside hydrolase/nicotinic acid riboside hydrolase): enables, IEA
- UNG1 (uracil-DNA glycosylase): enables, IEA

Further genes annotated to more specific terms (7):
- NTG2 (bifunctional N-glycosylase/AP lyase NTG2)
- MAG1 (DNA-3-methyladenine glycosylase II)
- OGG1 (8-oxoguanine glycosylase OGG1)
- POA1 (ADP-ribose 1''-phosphate phosphatase)
- PNP1 (purine-nucleoside phosphorylase)
- NTG1 (bifunctional N-glycosylase/AP lyase NTG1)
- LOG1 (Log1p)
